# TEF1

Organism: Saccharomyces cerevisiae
Source: YeastEnrichr library PPI Hubs BioGRID 2018
Set type: interaction partners of the named gene

Genes (157):
ACS2, ACTA2, ALD6, ARL3, BCH1, BMH1, BMH2, BMS1, BNI1, BRE1, BRE5, BUD27, BUD7, CAM1, CCP1, CDC123, CDC19, CDC28, CHS5, CHS6, CLB2, COA3, COX20, CSE4, CYC8,
CYS4, DBP8, DHH1, DNM1, ECM2, ECM29, ECM31, EDC3, EFB1, EFM4, EFT1, EGH1, ERG1, ERG13, FAP7, GAR1, GCN2, GID7, GIS2, GLE1, GRH1, GSH1, HCA4, HOG1, HSP82,
HYP2, IDH2, IGO1, ILV1, IPP1, IXR1, KOG1, LSM1, LSM2, LSM3, LSM4, MAE1, MCA1, MIC60, MLP1, MLP2, MMS22, MRH4, MRP1, MRP4, MRT4, MTR10, NAB2, NAB3, NAB6,
NAM7, NAM8, NDC1, NEW1, NNT1, NRD1, NRP1, NUP133, NUP157, NUP170, NUP192, NUP84, ORC1, PAB1, PAT1, PFK2, PHO13, PIL1, PMP1, POM152, POM34, PRE1, PRP19, PUF2, PUF3,
PXA1, PXA2, RBG2, RGP1, RLP7, RMP1, RPF2, RPL1A, RPN1, RPN11, RPN8, RPP0, RPS22A, RPS22B, RPS24B, RPT1, RRG8, RRN3, RRP7, RTC1, SAC6, SBP1, SCD6, SEC10, SEC13,
SEH1, SEN1, SKT5, SNF1, SNR30, SRB5, SSA1, SSB2, SSC1, STB3, STE12, SUP35, SWH1, TDH2, TEF4, THP1, TIF4631, TIF6, TOM1, TRX2, UBA1, UBC, UBP3, UFD4, URB1,
UTP20, VID24, VID30, YEF3, YGR054W, YIH1, YTH1
